Organism: Mus musculus
Source: miEAA, GO Annotations indirect mature

microRNAs (3):
mmu-miR-297a-5p mmu-miR-34b-5p mmu-miR-340-5p

microRNA set: metanephric glomerulus development (GO:0072224)
